# palmoplantar keratoderma-esophageal carcinoma syndrome

Organism: Mus musculus
Source: Rat Genome Database disease ontology annotations
Evidence codes: IAGP association of genotype and phenotype; ISO sequence orthology

A syndrome characterized by palmoplantar keratoderma and esophageal cancer that has material basis in heterozygous mutation in the RHBDF2 gene on chromosome 17q25.1.

Genes annotated directly (1):
- Rhbdf2 (rhomboid 5 homolog 2): IAGP from MouseDO; ISO from CTD; ISO from OMIM; 1 more

Identifier: DOID:0111506
Synonyms: Bennion-Patterson syndrome; Howell Evans syndrome; keratosis palmaris et plantaris with esophageal cancer; keratosis palmoplantaris-esophageal carcinoma syndrome; keratosis palmoplantaris with esophageal cancer; palmoplantar hyperkeratosis-esophageal carcinoma syndrome
Parent terms: is a autosomal dominant disease; is a syndrome; is a palmoplantar keratosis; is a esophageal cancer
